# posterior fossa group A ependymoma

Organism: Rattus norvegicus
Source: Rat Genome Database disease ontology annotations
Evidence codes: ISO sequence orthology

A posterior fossa ependymoma that arises in the posterior fossa with characteristic DNA methylation patterns, including CpG island hypermethylation, global DNA hypomethylation, reduction of nuclear H3 p.K28me3 (K27me3) expression, and EZHIP overexpression.

Genes annotated directly (5):
- Asxl1 (ASXL transcriptional regulator 1): ISO from ClinVar PMID:27993330
- Bcor (BCL6 co-repressor): ISO from ClinVar PMID:23592488
- Ezhip (EZH inhibitory protein): ISO from ClinVar PMID:27993330
- Smc1a (structural maintenance of chromosomes 1A): ISO from ClinVar PMID:17273969
- U2af1 (U2 small nuclear RNA auxiliary factor 1): ISO from ClinVar PMID:27993330

Identifier: DOID:0081254
Synonyms: posterior fossa group A (PFA) ependymoma
Parent terms: is a posterior fossa ependymoma
